neurodevelopmental disorder with behavioral abnormalities and childhood-onset spastic paraplegia
Homo sapiens, Rat Genome Database disease ontology annotations

A hereditary spastic paraplegia characterized by mild global developmental delay apparent from infancy, with mildly delayed walking and speech acquisition, mildly impaired intellectual development, behavioral abnormalities, and age-dependent, slowly progressive spastic paraplegia late in the first decade, resulting in gait abnormalities but not loss of ambulation, that has material basis in homozygous mutation in the TBCB gene on chromosome 19q13.

Identifier: DOID:0070718
Synonyms: NEDBSPG
Parent terms: is a autosomal recessive disease; is a hereditary spastic paraplegia
Evidence codes: IAGP association of genotype and phenotype

Genes annotated directly (1):
- TBCB (tubulin folding cofactor B): IAGP from ClinVar; IAGP from OMIM
